rpmi8226
Homo sapiens, Harmonizome dataset GeneRIF Biological Term Annotations

Set type: biological term
Association: gene-biological term associations from literature-supported statements describing functions of genes
Measurement: association by literature curation

Genes (8):
ANXA2 BCL2 CASR CXCR4 DEPTOR NFKB1 NOTCH1 PTGS2
